# lung sarcoma

Organism: Homo sapiens
Source: Harmonizome dataset DISEASES Text-mining Gene-Disease Association Evidence Scores
Set type: disease
Association: gene-disease associations from automated text-mining of biomedical literature
Measurement: association by text-mining

A lung cancer that is located_in the lung and that arises from transformed cells of mesenchymal origin. (Human Disease Ontology, DOID_2784)

Genes (15):
SALL1, SKI, SFTPA1, NME1-NME2, NME2, CALB2, KRT5, IL2, THBD, GLB1, ABCB1, NF1, CD34, IFNA1, ESR1
